Organism: Homo sapiens
Source: ChEA3 tissue library, skin
Content: genes co-expressed with the factor in samples of this tissue

Co-expressed genes (299):
RP11-255H23.2, GK5, ZNF117, PIK3C2G, TTC39B, SRD5A1, ADGRL3, ATAD2B, ELOVL4, RORA, PLA2R1, BAZ2B, ZNF43, AADACL3, MOGAT1, BRWD1, PPM1L, PALMD, GABRA4, ZNF254, PDZK1, MUC15, ADTRP, ARL5A, SYNE2,
TET2, PCF11, BNIP3P39, UBN2, CPEB4, DSG1, TMT1A, IQCJ, ACSBG1, FAR2, SLC15A1, ZNF431, NEBL, ZC3H6, ABHD5, RPL17P19, RETREG1, TLCD4, NFIB, RALGAPA1, ZNF736, TIAM1, SEC14L6, ACSL1, ARAP2,
GAN, DSC3, SLCO4C1, AP000769.1, ZNF725P, ERV3-1, SGK2, HAO2, RELCH, BRAF, RAPGEF5, SLC46A3, THRSP, ANK3, ZNF736P6Y, OXR1, TAF1, MAP3K1, CLIP1, ZNF675, ARID1B, SPTLC3, ITPR2, SPINK5, ARFGEF1,
REL, SMARCA2, CFLAR, ALDH5A1, ATF7IP, MED13, SMG1, ATF7IP2, FAM135A, NFIA, JMY, CACNB4, GRHL1, RABGAP1L, HYCC2, SNX13, AC104772.1, PRXL2A, SLC16A7, SHPRH, TBC1D4, ABLIM1, BRI3BP, VPS13A, AFF1,
BTAF1, TC2N, MACF1, TRIM33, SOAT1, DDHD1, PNLDC1, PANK3, ZNF107, ATP7A, CNOT6L, MRTFB, CENPC, PLEKHG1, BRWD3, HIPK3, NCOA2, DGAT2L6, DICER1, OFD1P5Y, LRBA, SELENOP, PDE6A, AFTPH, ROS1,
CCSER2, BCL11A, PDZD2, HEATR5B, L3MBTL4, CLK4, DSP, PLEKHA1, CYB5A, ZDHHC21, ZNF280D, CRYBG3, SVIL, HOOK3, EMP2, RBMY2CP, RBMY2DP, APPL1, ZNRF2, ZC3H11A, MARCHF1, ZNF292, USP6NL, RBMY2AP, PLD1,
RBM39, CCDC186, DDI2, ANKRD12, MBTD1, TPRG1, WDFY3, ENDOU, AKAP9, RNPC3, IDE, SLED1, ZBTB44, KLF8, CXADR, DOCK9, KMT2E, AGO3, ANKRD22, PGAP1, FBXW7, IL20RA, DLG2, KMT2C, ME1,
PPARGC1B, CASP1P2, VAV3, RC3H1, PPARGC1A, ANKHD1, GSDMA, CYP4F8, MCTP2, NOPCHAP1, P2RY4, NPIPB9, DDX17, FHIP1A, TEX9, MPV17L, TRPS1, APLF, ZNF681, EXPH5, CREG1, ATP6V0A4, N4BP2L2, CUL3, UGT2A1,
SESN3, ZNF385D, RP11-504P24.3, XRN1, TSHZ2, RP11-437B10.1, UBE3A, HECTD1, SH3BGRL2, SFT2D2, LRRC8B, TRPM7, FAM13C, MON2, MCM9, RP11-255H23.5, ZNF626, SLC16A10, SPOPL, DOP1A, MFAP3L, ABCC9, LY75, ITPRID2, PEX1,
SMG1P1, LRIG2, AC024560.3, GAB1, ZNF726, ZNF493, NHLRC2, MAP3K2, RPAP2, SCEL, VPS36, ARHGEF12, ACOX1, HLA-DQA1, BRD10, TMEM106B, SMAD2, ATG2B, CLK1, RMND5A, FRYL, INO80D, WDR26, EMCN, CNKSR3,
TF, KANSL1L, VPS13B, BCL11B, BLTP1, SLC9A2, HSPA4L, AC004022.8, TANC1, SDR42E1, PTGER3, GAPVD1, ASH1L, MYCBP2, GGTA1P, TULP4, HOMER2, SECISBP2L, SPTBN1, ATP10B, AWAT1, BPY2, BPY2B, BPY2C, FRK,
MPZL3, AMY2B, FGFR2, PRP4K, LIPK, OFD1P6Y, KRT79, ZKSCAN1, ZNF506, YTHDC2, PARM1, NFAT5, CCDC146, NIPAL1, RNF125, SLC60A2, TFDP2, ZMAT1, MFSD6, PCMTD1, EPS15, KDM7A, CNTNAP3, SLC44A5

Transcription factor: ZNF91 (zinc finger protein 91)
